# mitotic spindle assembly checkpoint signaling

Organism: Homo sapiens
Source: Harmonizome dataset GO Biological Process Annotations 2025
Set type: biological process
Association: gene-biological process associations from curated gene annotations
Measurement: association by literature curation

Genes (28):
- PROC (protein C, inactivator of coagulation factors Va and VIIIa)
- TEX14 (testis expressed 14, intercellular bridge forming factor)
- BUB3 (BUB3 mitotic checkpoint protein)
- ZNF207 (zinc finger protein 207)
- KLHL22 (kelch like family member 22)
- KCNN4 (potassium calcium-activated channel subfamily N member 4)
- CENPF (centromere protein F)
- NDC80 (NDC80 kinetochore complex component)
- BIRC5 (baculoviral IAP repeat containing 5)
- MAD2L2 (mitotic arrest deficient 2 like 2)
- MAD2L1 (mitotic arrest deficient 2 like 1)
- ZW10 (zw10 kinetochore protein)
- TTK (TTK protein kinase)
- SPC24 (SPC24 component of NDC80 kinetochore complex)
- BUB1B (BUB1 mitotic checkpoint serine/threonine kinase B)
- ZWINT (ZW10 interacting kinetochore protein)
- PLK1 (polo like kinase 1)
- HASPIN (histone H3 associated protein kinase)
- MAD1L1 (mitotic arrest deficient 1 like 1)
- SPC25 (SPC25 component of NDC80 kinetochore complex)
- ZWILCH (zwilch kinetochore protein)
- TPR (translocated promoter region, nuclear basket protein)
- BUB1 (BUB1 mitotic checkpoint serine/threonine kinase)
- NUF2 (NUF2 component of NDC80 kinetochore complex)
- KNTC1 (kinetochore associated 1)
- TRIP13 (thyroid hormone receptor interactor 13)
- CDC20 (cell division cycle 20)
- ATM (ATM serine/threonine kinase)

Link: http://amigo.geneontology.org/amigo/term/GO:0007094
